choreaacanthocytosis
Danio rerio, Alliance of Genome Resources disease annotations

A neuroacanthocytosis characterized by progressive neurodegeneration and red cell acanthocytosis, with onset in the third to fifth decade of life and has material basis in homozygous or compound heterozygous mutation in the VPS13A gene, which encodes chorein, on chromosome 9q21.

Identifier: DOID:0050766
Synonyms: CHAC; chorea acanthocytosis; chorea acanthocytosis syndrome; choreo-acanthocytosis; choreoacanthocytosis; Levine-Critchley syndrome
Parent terms: is a autosomal recessive disease; is a neuroacanthocytosis
Evidence codes: IEA electronic annotation

Associated genes (2):
- vps13a (vacuolar protein sorting 13 homolog A): implicated via orthology, IEA based on VPS13 (Sce), VPS13A (Hsa), Vps13 (Dme), Vps13a (Mmu)
- vps13c (vacuolar protein sorting 13 homolog C): implicated via orthology, IEA based on VPS13 (Sce), Vps13 (Dme)
